Organism: Homo sapiens
Source: miEAA, NPInter mature

microRNAs (9):
- hsa-miR-15b-5p
- hsa-miR-16-1-3p
- hsa-miR-181b-3p
- hsa-miR-195-3p
- hsa-miR-3064-3p
- hsa-miR-424-5p
- hsa-miR-4262
- hsa-miR-487a-3p
- hsa-miR-497-3p

microRNA set: NONHSAG043577
